GO term: chromaffin granule lumen
Species: Gallus gallus
Database: Gene Ontology annotations
Description: The volume enclosed by the membrane of a chromaffin granule.
Identifier: GO:0034466
Parent terms: is a secretory granule lumen; part of chromaffin granule
Aspect: cellular component
Evidence codes: IEA electronic annotation

Genes annotated directly (1):
- DBH (dopamine beta-hydroxylase): located in, IEA
